Organism: Homo sapiens
Source: miEAA, miRPathDB Reactome mature

microRNAs (3):
hsa-miR-4707-3p, hsa-miR-7108-3p, hsa-miR-1203

microRNA set: Vitamin D (calciferol) metabolism
